PTPRK (Homo sapiens): relations recorded in curated interaction databases

PTPRK interacts with ADAM9 (IntAct/BioGRID) [PMID 26186194, 28514442, 33961781]; ALK (IntAct) [PMID 14968112]; AMIGO1 (IntAct/BioGRID) [PMID 26186194, 28514442]; AMIGO3 (IntAct/BioGRID) [PMID 26186194, 28514442, 33961781]; ANKRD46 (IntAct/BioGRID) [PMID 26186194, 28514442]; ARHGAP32 (IntAct/BioGRID) [PMID 27880917]; ARL4C (BioGRID) [PMID 33961781]; ARSA (IntAct/BioGRID) [PMID 26186194, 28514442, 33961781]; ARSB (IntAct/BioGRID) [PMID 26186194, 28514442, 33961781]; ARSG (IntAct/BioGRID) [PMID 26186194, 28514442, 33961781]; ARSK (IntAct/BioGRID) [PMID 26186194, 28514442, 33961781]; ATP2A2 (IntAct/BioGRID) [PMID 27880917]; ATP2A3 (BioGRID) [PMID 33961781]; ATRN (IntAct/BioGRID) [PMID 26186194, 28514442, 33961781]; B3GLCT (BioGRID) [PMID 26186194]; BCHE (IntAct/BioGRID) [PMID 26186194, 28514442, 33961781]; BMP7 (IntAct/BioGRID) [PMID 28514442]; BTD (BioGRID) [PMID 26186194, 33961781]; BTNL2 (BioGRID) [PMID 33961781]; CACNA2D1 (IntAct/BioGRID) [PMID 26186194, 28514442, 33961781]; CACNA2D2 (IntAct/BioGRID) [PMID 26186194, 28514442, 33961781]; CBL (IntAct) [PMID 19167335]; CBLN4 (BioGRID) [PMID 33961781]; CCDC102A (IntAct/BioGRID) [PMID 26186194, 28514442, 33961781]; CD109 (IntAct/BioGRID) [PMID 26186194, 28514442, 33961781].
PTPRK interacts with CD160 (BioGRID) [PMID 33961781]; CD48 (BioGRID) [PMID 33961781]; CDH2 (IntAct) [PMID 19167335]; CDHR4 (BioGRID) [PMID 33961781]; CEACAM8 (BioGRID) [PMID 33961781]; CERCAM (IntAct/BioGRID) [PMID 26186194, 28514442, 33961781]; CES3 (IntAct/BioGRID) [PMID 26186194, 28514442, 33961781]; CHRNA4 (BioGRID) [PMID 33961781]; CHST10 (IntAct/BioGRID) [PMID 26186194, 28514442, 33961781]; CHST12 (BioGRID) [PMID 26186194]; CLEC4A (BioGRID) [PMID 33961781]; CLN5 (BioGRID) [PMID 26186194]; CMA1 (BioGRID) [PMID 33961781]; CNTNAP3 (IntAct/BioGRID) [PMID 26186194, 28514442, 33961781]; COL4A2 (BioGRID) [PMID 26186194]; COL6A1 (IntAct/BioGRID) [PMID 26186194, 28514442, 33961781]; COL6A2 (IntAct/BioGRID) [PMID 26186194, 28514442, 33961781]; CSK (IntAct) [PMID 19167335]; CSNK2B (IntAct/BioGRID) [PMID 21900206]; CST9L (BioGRID) [PMID 33961781]; CSTL1 (BioGRID) [PMID 33961781]; CTNNB1 (BioGRID/HPRD) [PMID 8663237]; CTSF (IntAct/BioGRID) [PMID 26186194, 28514442, 33961781]; DCBLD2 (IntAct/BioGRID) [PMID 26186194, 28514442, 33961781]; DEFA5 (IntAct/BioGRID) [PMID 28514442, 33961781].
PTPRK interacts with DGCR2 (BioGRID) [PMID 26186194]; DNAJB9 (IntAct/BioGRID) [PMID 26186194, 28514442, 33961781]; DNASE1L1 (BioGRID) [PMID 33961781]; ECE1 (IntAct/BioGRID) [PMID 26186194, 28514442, 33961781]; EGFR (IntAct/BioGRID) [PMID 26186194, 28514442, 33961781]; EGLN3 (BioGRID) [PMID 26972000]; EOGT (IntAct/BioGRID) [PMID 26186194, 28514442, 33961781]; ERBB2 (IntAct) [PMID 19167335]; ERO1B (IntAct/BioGRID) [PMID 26186194, 28514442]; ESR2 (BioGRID) [PMID 29509190]; EVA1B (BioGRID) [PMID 33961781]; FBLN1 (IntAct/BioGRID) [PMID 26186194, 28514442, 33961781]; FBXO2 (BioGRID) [PMID 33961781]; FKBP8 (BioGRID) [PMID 17573772]; FRAS1 (BioGRID) [PMID 26186194]; FUT11 (IntAct/BioGRID) [PMID 26186194, 28514442, 33961781]; GADD45A (BioGRID) [PMID 21988832]; GADD45G (BIND/IntAct/BioGRID/HPRD) [PMID 15383276]; GALNS (IntAct/BioGRID) [PMID 26186194, 28514442, 33961781]; GALNT18 (IntAct/BioGRID) [PMID 26186194, 28514442, 33961781]; GHR (IntAct) [PMID 19167335]; GLG1 (BioGRID) [PMID 26186194]; GNPTG (BioGRID) [PMID 26186194]; GPIHBP1 (BioGRID) [PMID 33961781]; GRIN1 (BioGRID) [PMID 33961781].
PTPRK interacts with GRIN2C (BioGRID) [PMID 33961781]; GSTK1 (IntAct) [PMID 16169070]; H2AP (BioGRID) [PMID 33961781]; HFE (BioGRID) [PMID 33961781]; HYAL2 (IntAct/BioGRID) [PMID 26186194, 28514442, 33961781]; INSR (IntAct/BioGRID) [PMID 19167335, 26186194, 28514442, 33961781]; ITGA4 (IntAct/BioGRID) [PMID 26186194, 28514442]; ITGA8 (IntAct/BioGRID) [PMID 26186194, 28514442, 33961781]; JUP (BioGRID/HPRD) [PMID 8663237]; KLK5 (BioGRID) [PMID 33961781]; LAMA3 (IntAct/BioGRID) [PMID 26186194, 28514442, 33961781]; LAMA5 (IntAct/BioGRID) [PMID 26186194, 28514442, 33961781]; LAMB1 (IntAct/BioGRID) [PMID 26186194, 28514442, 33961781]; LAMB2 (IntAct/BioGRID) [PMID 26186194, 28514442]; LCK (IntAct) [PMID 19167335]; LGALS1 (BioGRID) [PMID 33961781]; LGALS12 (BioGRID) [PMID 33961781]; LGALS3 (IntAct/BioGRID) [PMID 26186194, 28514442, 33961781]; LGALS7 (BioGRID) [PMID 33961781]; LGALS7B (BioGRID) [PMID 33961781]; LGALS8 (IntAct/BioGRID) [PMID 26186194, 28514442, 33961781]; LGALS9 (IntAct/BioGRID) [PMID 26186194, 28514442, 33961781]; LMBR1L (BioGRID) [PMID 31073040]; LOX (IntAct/BioGRID) [PMID 21690299]; LRIG1 (IntAct/BioGRID) [PMID 26186194, 28514442, 33961781].
PTPRK interacts with LRIG3 (BioGRID) [PMID 26186194]; LRP1B (IntAct/BioGRID) [PMID 26186194, 28514442, 33961781]; LY86 (BioGRID) [PMID 33961781]; LYPD1 (IntAct/BioGRID) [PMID 28514442, 33961781]; MAN2A1 (BioGRID) [PMID 26186194]; MAN2A2 (IntAct/BioGRID) [PMID 26186194, 28514442, 33961781]; MANBA (IntAct/BioGRID) [PMID 26186194, 28514442, 33961781]; MAPK3 (IntAct) [PMID 19167335]; MEGF8 (BioGRID) [PMID 26186194]; MET (IntAct) [PMID 19167335]; MGRN1 (BioGRID) [PMID 26186194, 33961781]; MICA (IntAct/BioGRID) [PMID 26186194, 28514442, 33961781]; MINK1 (IntAct/BioGRID) [PMID 27880917]; MMP26 (IntAct/BioGRID) [PMID 28514442, 33961781]; MOXD1 (BioGRID) [PMID 26186194]; NCKAP5L (IntAct/BioGRID) [PMID 27880917]; NID2 (IntAct/BioGRID) [PMID 28514442]; NPC1 (IntAct/BioGRID) [PMID 26186194, 28514442, 33961781]; NPM1 (IntAct) [PMID 14968112]; NSF (IntAct) [PMID 19167335]; NXPH1 (BioGRID) [PMID 33961781]; OIT3 (BioGRID) [PMID 33961781]; P3H3 (IntAct/BioGRID) [PMID 26186194, 28514442, 33961781]; PCDHGB1 (IntAct/BioGRID) [PMID 28514442, 33961781]; PCDHGB4 (IntAct/BioGRID) [PMID 28514442, 33961781].
PTPRK interacts with PCSK5 (IntAct/BioGRID) [PMID 26186194, 28514442, 33961781]; PDGFRB (IntAct) [PMID 19167335]; PDPK1 (IntAct) [PMID 19167335]; PEAK1 (IntAct/BioGRID) [PMID 27880917]; PGRMC1 (BioGRID) [PMID 31067491]; PIK3R1 (IntAct/BioGRID) [PMID 27880917]; PKP4 (IntAct/BioGRID) [PMID 27880917]; PLAT (BioGRID) [PMID 26186194]; PLXNA1 (BioGRID) [PMID 26186194]; PLXNA2 (IntAct/BioGRID) [PMID 26186194, 28514442, 33961781]; PLXNA3 (BioGRID) [PMID 26186194]; PLXNB2 (BioGRID) [PMID 26186194]; POGLUT1 (IntAct/BioGRID) [PMID 26186194, 28514442, 33961781]; PSMD11 (IntAct/BioGRID/HPRD) [PMID 16169070]; PTPRM (BioGRID/HPRD) [PMID 7782276, 28675297]; PTPRU (IntAct/BioGRID) [PMID 28514442, 33961781]; PXDN (IntAct/BioGRID) [PMID 26186194, 28514442, 33961781]; PXN (IntAct) [PMID 19167335]; RAC3 (BioGRID) [PMID 31871319]; RHOA (BioGRID) [PMID 31871319]; RHOB (BioGRID) [PMID 31871319]; RHOC (BioGRID) [PMID 31871319]; RHOJ (BioGRID) [PMID 31871319]; RHOQ (BioGRID) [PMID 31871319]; RIPK3 (BioGRID) [PMID 26186194].
PTPRK interacts with RIPK4 (IntAct) [PMID 35914814]; RNF4 (BioGRID) [PMID 29180619]; RPL28 (IntAct/BioGRID) [PMID 28514442, 33961781]; RYK (BioGRID) [PMID 33961781]; SCARB1 (IntAct/BioGRID) [PMID 26186194, 28514442, 33961781]; SCARB2 (IntAct/BioGRID) [PMID 26186194, 28514442, 33961781]; SEC24B (IntAct/BioGRID) [PMID 27880917]; SEC61B (BioGRID) [PMID 34079125]; SIAE (BioGRID) [PMID 26186194]; SIPA1L3 (IntAct/BioGRID) [PMID 27880917]; SLC39A9 (BioGRID) [PMID 33961781]; SP3 (BioGRID) [PMID 26186194]; SPRTN (BioGRID) [PMID 33567341]; ST8SIA4 (BioGRID) [PMID 33961781]; SUSD1 (IntAct/BioGRID) [PMID 26186194, 28514442, 33961781]; TANC1 (IntAct/BioGRID) [PMID 27880917]; TCTN2 (IntAct/BioGRID) [PMID 26186194, 28514442, 33961781]; TEC (IntAct) [PMID 19167335]; TEK (IntAct) [PMID 19167335]; TGOLN2 (BioGRID) [PMID 35696571]; TK1 (IntAct/BioGRID/HPRD) [PMID 16169070, 21900206]; TMEM132A (BioGRID) [PMID 26186194]; TMEM67 (IntAct/BioGRID) [PMID 26186194, 28514442, 33961781]; TMPRSS11B (IntAct/BioGRID) [PMID 28514442]; TMPRSS13 (BioGRID) [PMID 33961781].
PTPRK interacts with TRIM37 (BioGRID) [PMID 33194618]; TRIM67 (BioGRID) [PMID 36215168]; TUFM (IntAct/BioGRID) [PMID 28514442, 33961781]; UBR3 (IntAct/BioGRID) [PMID 26186194, 28514442, 33961781]; VIRMA (BioGRID) [PMID 29507755]; WNT5A (IntAct/BioGRID) [PMID 26186194, 28514442, 33961781]; ZNF3 (IntAct/BioGRID) [PMID 28514442, 33961781]; ZNF74 (BioGRID) [PMID 33961781]; ZRANB1 (BioGRID) [PMID 35944360].